CREB1 (cAMP responsive element binding protein 1)
Homo sapiens, ChEA3 tissue library, hematopoietic

Content: genes co-expressed with the factor in samples of this tissue

Co-expressed genes (300):
NENFP2, RP11-611O2.2, HNRNPH3P1, NBEAP1, CDC42P5, RP11-215G15.4, STK38, MDM2, RPL12P9, NECAP1P2, TAF13P2, RP11-58H15.3, POU2AF3, RP11-475I24.1, AC006427.2, RP11-323I14__A.1, CTD-2192J16.17, TCF19, DNTT, ZNF280D, MTMR7, GTF2F2P1, RP11-831F12.4, CABLES2, BIRC2,
DUXAP8, CBLIF, ATP9B, TSSK2, AC006994.1, HLA-DOA, TTC3, KHDRBS3, GAB3, RP11-18O11.2, NT5DC1, SUOX, ZHX2, RP1-272E8.1, PRKCB, CEP250, GLIPR1L1, SHROOM2P1, RPS10P21, POM121L7P, AC092798.2, RPL23AP51, DDX60L, RPL4P6, ANKRD13C,
RP11-712B9.6, DPY19L2P2, CALCB, NLRC3, PPIHP1, LIN54, UEVLD, TAS2R4, GAPDHP57, RP11-532L16.1, PRIMPOL, SACK1C, XRN1, PUM2, SSR1, RP11-692M12.5, MTCO2P27, PSEN1, RAB11FIP1P1, NCOR1, TMEM245, NSRP1P1, SPDYE7P, MDM4, SRMP1,
EPB41L5, RP11-100E13.3, WFDC12, KHDC4, AC005300.5, UBASH3B, RPL36AP41, DHDH, PRAMEF1, AC104978.1, PIGB, ARHGAP11B, USP9YP14, RP4-728D4.3, VCPIP1, PCNX4, SIGLEC31P, THOC2, ZNF750, TGIF2-RAB5IF, LCN6, CTD-2620I22.2, CNR2, CRIP1P2, GPR18,
RP11-176H8.3, CPNE5, SESTD1, BARD1, GAB1, PHF8, MPPED2, RBBP6, RP3-418A9.3, SLC30A2, ZNF155, RP11-1094M14.7, RPSAP24, ZNF607, E2F5, AC087350.1, BMAL1, GPR155, SLITRK5, HPS4, GPR171, IGHV5-78, ZNF660, CTC-563A5.4, B3GAT2,
SLFN11, KCNMB3, BPTF, SNTB2, SGO2, UBA52P7, ATF7IP, QDPR, FHIT, RP11-277I20.3, RP11-175P19.2, ABL2, HSPE1P8, HMGB1, AC004381.8, RP11-147I3.1, RP11-157L3.11, RO60, MTCO1P48, NCOA3, PRELID3A, PHB1P21, SLF1, ARHGEF4, HNRNPA1L3,
ZCCHC7, STK32B, COPB1, ZFP69, PCDHA9, GDF7, BRAFP1, ATP1B4, PPFIBP1, OCLN, TMEM263, PRKAA1, PDZK1, COA7, DHODH, CELA2A, CHTOP, GS1-531I17.3, RP5-1173I20.1, RP11-749H20.3, KB-1396H2.2, RP11-211N8.3, EIF4ENIF1, ST7L, PTPRZ1,
ABI2, VSTM2A, AC007327.6, YWHAEP4, WDR3, CCDC150P1, NUS1P2, COPS8, MAP3K7, STXBP4, SKA1, ZNF559-ZNF177, ARID1B, CYCSP49, RP4-777G9.1, BHMT2, RFX7, CWC27, GLP1R, SV2C, ZNF738, TARDBPP2, BRDTP1, FERP1, BRWD1,
ZNF460, MAS1, SSH2, RPL21P119, ZNF101P1, MRS2, IMMP1L, GLB1L3, MAGEA10, BUB3, STMND1, FFAR4, CHRNA7, RP11-514O12.4, IFT74, AC159540.14, ADRA1A, PUDP, CTD-2525I3.8, PBX1, ZMYM5, ASS1P4, PPP3CA, ARL13B, RP11-51F16.9,
SPATA19, RP11-265D19.6, MISO1, TSPYL2, DMPK, FTLP6, GPR4, RP1-223H12.5, RP11-345J4.5, TPTE2P2, MSMP, ESRP2, CCDC40, BLOC1S6, ABCA1, EDEM1, CH507-9B2.1, CTC-550M4.1, SEMA6A, TAFAZZIN, MYH3, CASP2, BRAF, CMTM8, PTMAP5,
NPY6RP, MTND5P19, LURAP1, NPM1P37, AMOTL1, RP11-453N18.1, TTC24, GAGE12B, TRAJ8, NDUFB4P4, RP11-108M12.2, RP11-820K3.2, SSBP2, OFD1P3Y, POGLUT1, ACOX3, OR5BC1P, PITPNC1, AC019206.1, CTC-352P4.1, SLC25A16, RP11-617J18.1, CAGE1, PCCA, FBXO36,
RP4-630C24.1, RP11-281O15.7, GSG1, ATP5MF-PTCD1, BP-21201H5.1, DNAAF6, FOXO1B, RPL17P46, MT1XP1, CLCN1, CCDC27, TSLIG2, LNPEP, ZNF880, RP11-382D8.5, RP11-548K12.2, ZNF624, LHX5, RPL32P3, PLEKHG4B, PDCD4, GRAMD2A, RARS2, TAS2R18P, KLB
